GO term: N-acetylneuraminate catabolic process
Species: Mus musculus
Database: Gene Ontology annotations
Description: The chemical reactions and pathways resulting in the breakdown of N-acetylneuraminate, the anion of 5-(acetylamino)-3,5-dideoxy-D-glycero-D-galacto-non-3-ulosonic acid.
Identifier: GO:0019262
Synonyms: N-acetylneuraminate breakdown; N-acetylneuraminate catabolism; N-acetylneuraminate degradation
Parent terms: is a N-acetylneuraminate metabolic process; is a amino sugar catabolic process; is a carboxylic acid catabolic process
Aspect: biological process
Evidence codes: IBA biological aspect of ancestor; IEA electronic annotation; ISO sequence orthology; ISS sequence or structural similarity; TAS traceable author statement

Genes annotated directly (6):
- Gnpda2 (glucosamine-6-phosphate deaminase 2): involved in, IBA
- Npl (N-acetylneuraminate pyruvate lyase): involved in, TAS PMID:22692205; ISS; IBA; IEA; 1 more
- Amdhd2 (amidohydrolase domain containing 2): involved in, TAS PMID:22692205; IEA
- Nagk (N-acetylglucosamine kinase): involved in, TAS PMID:22692205; IEA
- Gnpda1 (glucosamine-6-phosphate deaminase 1): involved in, IBA
- Renbp (renin binding protein): involved in, TAS PMID:22692205; IEA
